# mitochondrion

Organism: Homo sapiens
Source: Harmonizome dataset GeneRIF Biological Term Annotations
Set type: biological term
Association: gene-biological term associations from literature-supported statements describing functions of genes
Measurement: association by literature curation

A semiautonomous, self replicating organelle that occurs in varying numbers, shapes, and sizes in the cytoplasm of virtually all eukaryotic cells. It is notably the site of tissue respiration. (Gene Ontology, GO_0005739)

Genes (22):
ATCAY BCL2 BCL2L1 CASP9 FXN GZMB HAX1 HTRA2 HTT MAD2L1 MAVS MCL1 MECP2 OPA3 PARL PPOX SLC16A1 STAR STAT3 TBK1 TOMM70 TRB
